Organism: Schizosaccharomyces pombe
Source: PomBase single-locus phenotype annotations

Genes whose perturbation gives this phenotype (1):
- pap1 (DNA-binding transcription factor, oxidative stress-responsive Pap1/Caf3): pap1delta (deletion, quantitative PCR) PMID:19940942; pap1delta (deletion, transcript expression level) PMID:20204527; pap1delta (deletion, quantitative PCR) PMID:17725619; 2 more

Phenotype: decreased RNA level during cellular response to nitrosative stress
A cell phenotype observed in the vegetative growth phase of the life cycle in which the amount of RNA measured in a cell during a cellular response to nitrosative stress is lower than normal. Total RNA or a specific RNA may be affected. Nitrosative stress often results from exposure to high levels of nitric oxide (NO) or the highly reactive oxidant peroxynitrite, which is produced following interaction of NO with superoxide anions.
Identifier: FYPO:0003377
Synonyms: decreased RNA level during cellular response to nitrosative stress during vegetative growth; decreased transcript level during cellular response to nitrosative stress; reduced RNA level during cellular response to nitrosative stress
Parent terms: is a decreased RNA level during vegetative growth
